Organism: Mus musculus
Source: Gene Ontology annotations
Aspect: molecular function
Evidence codes: IBA biological aspect of ancestor; IDA direct assay; IEA electronic annotation; IMP mutant phenotype; ISO sequence orthology; ISS sequence or structural similarity; TAS traceable author statement

Genes annotated directly (3):
- Adra2a: enables, IMP PMID:10647009; TAS PMID:12068299; IMP (part of negative regulation of insulin secretion; occurs in type B pancreatic cell) PMID:17992256; IEA; 2 more
- Adra2b: enables, IDA PMID:12068299; IEA; IBA; ISO
- Adra2c: enables, TAS PMID:12068299; IEA; ISS; IBA; 1 more

GO term: alpha2-adrenergic receptor activity
Combining with epinephrine or norepinephrine to initiate a change in cell activity via activation of a G protein, with pharmacological characteristics of alpha2-adrenergic receptors; the activity involves transmitting the signal to the Gi alpha subunit of a heterotrimeric G protein.
Identifier: GO:0004938
Synonyms: alpha2 adrenoceptor
Parent terms: is a alpha-adrenergic receptor activity
